Organism: Danio rerio
Source: Gene Ontology annotations
Aspect: biological process
Evidence codes: IBA biological aspect of ancestor; IGI genetic interaction; IMP mutant phenotype

Genes annotated directly (28):
- arl13b (ARF like GTPase 13B): acts upstream of or within, IGI with vangl2 PMID:27571019; IMP PMID:27571019
- ninl (ninein-like): acts upstream of or within, IGI with ZFIN:ZDB-GENO-100507-9, ZFIN:ZDB-MRPHLNO-170227-3 PMID:26485645; IMP PMID:26485645
- eys (EGF-like photoreceptor maintenance factor): acts upstream of or within, IMP PMID:30052645
- kif3a (kinesin family member 3A): acts upstream of or within, IMP PMID:27470972
- toporsa (topoisomerase I binding, arginine/serine-rich a): involved in, IMP PMID:21159800
- stra6l (STRA6-like): acts upstream of or within, IMP PMID:29176573
- ift56 (intraflagellar transport 56): acts upstream of or within, IMP PMID:22718903
- rpgrip1 (RPGR interacting protein 1): acts upstream of or within, IMP PMID:29203866
- tmem216 (transmembrane protein 216): acts upstream of or within, IMP PMID:32687549
- ift54 (intraflagellar transport 54): acts upstream of or within, IMP PMID:38868197
- atp11a (ATPase phospholipid transporting 11A): acts upstream of or within, IMP PMID:40223426
- kif3b (kinesin family member 3B): acts upstream of or within, IGI with ZFIN:ZDB-GENO-120327-3, ZFIN:ZDB-MRPHLNO-120322-6, ZFIN:ZDB-MRPHLNO-120329-5 PMID:22308397; IGI with ZFIN:ZDB-GENO-120327-3, ZFIN:ZDB-MRPHLNO-120329-5 PMID:22308397
- rp2 (RP2 activator of ARL3 GTPase): acts upstream of or within, IMP PMID:21738648
- gucy2f (guanylate cyclase 2F, retinal): acts upstream of or within, IMP PMID:22378290
- pitpnb (phosphatidylinositol transfer protein, beta): acts upstream of or within, IMP PMID:20545905
- ahi1 (Abelson helper integration site 1): acts upstream of or within, IMP PMID:28118669
- bbs4 (Bardet-Biedl syndrome 4): acts upstream of or within, IGI with RefSeq:NM_001252678, ZFIN:ZDB-MRPHLNO-060208-1 PMID:22219648; IMP PMID:22219648
- pard3ab (par-3 family cell polarity regulator alpha, b): acts upstream of or within, IMP PMID:25144710
- kif17 (kinesin family member 17): acts upstream of or within, IMP PMID:28341548
- prkci (protein kinase C, iota): acts upstream of or within, IGI with ZFIN:ZDB-MRPHLNO-060118-3, ZFIN:ZDB-MRPHLNO-070511-1 PMID:25144710; IMP PMID:25144710
- rp1l1b (rp1 like 1b): involved in, IBA
- chd7 (chromodomain helicase DNA binding protein 7): acts upstream of or within negative effect, IMP PMID:36343670 | acts upstream of or within positive effect, IMP PMID:36343670
- vangl2 (VANGL planar cell polarity protein 2): acts upstream of or within, IGI with arl13b PMID:27571019
- ift74 (intraflagellar transport 74): acts upstream of or within, IMP PMID:34502236
- lca5 (lebercilin LCA5): involved in, IMP PMID:31348989
- rp1l1a (rp1 like 1a): acts upstream of or within, IMP PMID:33007938 | involved in, IBA
- kif7 (kinesin family member 7): acts upstream of or within, IMP PMID:28341548
- si:ch211-185a18.2 (si:ch211-185a18.2): acts upstream of or within, IMP PMID:29396404

GO term: photoreceptor cell outer segment organization
A process that is carried out at the cellular level and results in the assembly, arrangement of constituent parts, or disassembly of the outer segment of a photoreceptor cell, a sensory cell that reacts to the presence of light. The outer segment of the photoreceptor cell contains the light-absorbing materials.
Identifier: GO:0035845
Synonyms: photoreceptor cell outer segment organisation; photoreceptor outer segment organization
Parent terms: is a cellular component organization; part of photoreceptor cell development
